Organism: Homo sapiens
Source: HGNC gene groups

Members (7):
APEX2 TTF2 ZCCHC4 ZGRF1 NEIL3 ERI2 TOP3A

Gene group: Zinc fingers GRF-type (ZGRF)
These genes encode proteins that contain Glycine-arginine-phenylalanine (GRF)-type zinc fingers (GRF-ZFs), 45- to 50-residue domains with a conserved GRxF motif. GRF-ZFs are widely distributed throughout eukaryotes in proteins that are involved in DNA damage response (DDR), transcriptional regulation, and RNA metabolism. GRF-ZFs are nucleic acid interaction modules and in several cases these motifs have been shown to enhance enzymatic activity. This domain comprises a three-stranded anti-parallel β-sheet that folds into a crescent-shaped claw-like structure (5U6Z). A single bound Zn(2+) ion plays a central structural role in this domain, and is coordinated with tetrahedral geometry by a 'CHCC' sequence motif. References: PMID:32878989.
Identifier: HGNC group 135
Parent terms: subgroup of Zinc fingers
